Organism: Sus scrofa
Source: Gene Ontology annotations
Aspect: molecular function
Evidence codes: IEA electronic annotation

Genes annotated directly (2):
- OGFRL1: enables, IEA
- OGFR: enables, IEA

GO term: opioid growth factor receptor activity
Combining with the opioid growth factor (OGF, met-enkephalin) and transmitting the signal across the nuclear membrane. Met-enkephalin is an endogenous opioid peptide that binds to opioid and opioid growth factor receptors, regulating tissue growth in a variety of cellular processes.
Identifier: GO:0140625
Synonyms: methionine enkephalin receptor activity
Parent terms: is a peptide receptor activity
